Set: abnormal digestive system development
Species: Mus musculus (genes given as human orthologs)
Database: Harmonizome dataset MPO Gene-Phenotype Associations
Description: abnormal formation of the organ system that converts ingested food to nutrients and energy (Mammalian Phenotype Ontology, MP_0003119)
Link: http://www.informatics.jax.org/searches/Phat.cgi?id=MP:0003119
Set type: phenotype
Association: gene-phenotype associations from phenotyping studies of knockout mice
Measurement: association by various assays depending on phenotype

Genes (62):
- FGF10 (fibroblast growth factor 10)
- VCL (vinculin)
- PCSK6 (proprotein convertase subtilisin/kexin type 6)
- PEX5 (peroxisomal biogenesis factor 5)
- HGS (hepatocyte growth factor-regulated tyrosine kinase substrate)
- SLIT2 (slit guidance ligand 2)
- RAPGEF2 (Rap guanine nucleotide exchange factor 2)
- CRB2 (crumbs cell polarity complex component 2)
- OTX2 (orthodenticle homeobox 2)
- TP63 (tumor protein p63)
- IRF6 (interferon regulatory factor 6)
- NCKAP1 (NCK associated protein 1)
- LDB1 (LIM domain binding 1)
- ERCC5 (ERCC excision repair 5, endonuclease)
- VANGL2 (VANGL planar cell polarity protein 2)
- FOXL1 (forkhead box L1)
- MCM4 (minichromosome maintenance complex component 4)
- APC (APC regulator of Wnt signaling pathway)
- CYP26A1 (cytochrome P450 family 26 subfamily A member 1)
- FURIN (furin, paired basic amino acid cleaving enzyme)
- RDH10 (retinol dehydrogenase 10)
- NOG (noggin)
- WNT3A (Wnt family member 3A)
- ROR2 (ROR family WNT receptor 2)
- TBX6 (T-box transcription factor 6)
- PRKAR1A (protein kinase cAMP-dependent type I regulatory subunit alpha)
- WNT5A (Wnt family member 5A)
- PXN (paxillin)
- NODAL (nodal growth differentiation factor)
- CDKN1C (cyclin dependent kinase inhibitor 1C)
- TWSG1 (twisted gastrulation BMP signaling modulator 1)
- COL19A1 (collagen type XIX alpha 1 chain)
- PDX1 (pancreatic and duodenal homeobox 1)
- NR6A1 (nuclear receptor subfamily 6 group A member 1)
- FOXA2 (forkhead box A2)
- TCF7L1 (transcription factor 7 like 1)
- PGAP1 (post-GPI attachment to proteins inositol deacylase 1)
- PTK2 (protein tyrosine kinase 2)
- NKX2-1 (NK2 homeobox 1)
- NKX2-3 (NK2 homeobox 3)
- SMAD5 (SMAD family member 5)
- RSPO2 (R-spondin 2)
- BMP4 (bone morphogenetic protein 4)
- IGF2BP1 (insulin like growth factor 2 mRNA binding protein 1)
- FAM20B (FAM20B glycosaminoglycan xylosylkinase)
- SMAD2 (SMAD family member 2)
- EFNB2 (ephrin B2)
- MIXL1 (Mix paired-like homeobox)
- SOX17 (SRY-box transcription factor 17)
- FOXP4 (forkhead box P4)
- OVOL2 (ovo like zinc finger 2)
- EPB41L5 (erythrocyte membrane protein band 4.1 like 5)
- DACT1 (dishevelled binding antagonist of beta catenin 1)
- GLI2 (GLI family zinc finger 2)
- SHH (sonic hedgehog signaling molecule)
- FOXF1 (forkhead box F1)
- MAPK7 (mitogen-activated protein kinase 7)
- RUNX1T1 (RUNX1 partner transcriptional co-repressor 1)
- TLR4 (toll like receptor 4)
- PITX2 (paired like homeodomain 2)
- GATA4 (GATA binding protein 4)
- SALL4 (spalt like transcription factor 4)
